Processing of Capped Intron-Containing Pre-mRNA
Homo sapiens, Harmonizome dataset Reactome Pathways 2024

Link: https://reactome.org/PathwayBrowser/#/R-HSA-72203
Set type: pathway
Association: protein-pathway associations from curated pathways
Measurement: association by literature curation

Genes (282):
TRA2B, METTL3, CPSF3, NUP133, POLR2J, ISY1, PPIL4, DDX23, CLP1, SARNP, RBM5, NUP54, NUP160, POLR2A, PCF11, SNRNP70, NUP93, SEH1L, CPSF4, NUP37, SDE2, POLR2G, U2SURP, CTNNBL1, THOC7,
CDC5L, NUP42, DDX39A, SAP18, SF1, SNRPC, IK, ZMAT5, SNRPB, RAE1, HSPA8, PRPF18, PPP1R8, YJU2, GPKOW, C9orf78, RNPS1, THOC3, SNRNP35, CSTF3, DDX46, THOC6, HNRNPA1, DNAJC8, MTREX,
RBM8A, NCBP2, UPF3B, POLR2K, PABPN1, SRSF6, NUP155, POLR2D, ZCRB1, THOC1, PPIG, SNRNP40, SNU13, POLR2I, CHERP, SEC13, SNRPG, UBL5, WTAP, HTATSF1, PRPF40A, SF3B3, RBM17, POLR2H, SART1,
LSM2, WDR33, SNRNP48, CACTIN, WBP11, PRPF3, SRRT, RBM22, SNRPA, SRSF11, NUP205, PPIL2, NUP214, SMNDC1, LUC7L3, PHF5A, PRPF6, ZNF830, POLDIP3, TFIP11, YBX1, PRPF31, ACIN1, NXF1, HNRNPM,
HNRNPL, NUP98, DHX15, CDC40, PPIH, CPSF2, NUP210, LSM3, SNRPE, SF3B4, SNIP1, MAGOHB, NUP85, SRSF2, SRSF3, ZRSR2, LSM6, SF3A2, CCDC12, PQBP1, RBM25, NXF2, PNN, PRPF4, CSTF2T,
THOC5, SNRPD1, NUDT21, PUF60, CSTF1, CWC27, PRPF19, FAM50A, SNRPB2, SLBP, GPATCH1, FUS, POLR2B, HNRNPR, PRCC, NCBP1, DDX5, SNRPA1, PPIL1, CPSF7, DDX42, POLR2F, TPR, SRSF4, TCERG1,
CRNKL1, RNF113A, U2AF1L4, SRSF10, NUP43, PCBP1, CWC25, DDX41, SUGP1, NUP58, GTF2F1, ZMAT2, PLRG1, SRSF7, HNRNPU, CWC15, GTF2F2, SRRM2, LSM4, HNRNPC, EIF4E, SRSF8, CASC3, RBM10, RBMX,
BCAS2, SRSF12, WDR70, HNRNPK, NUP62, POLR2L, SYMPK, PRPF38A, STEEP1, RBM39, SNRPD3, ZC3H11A, XAB2, DDX39B, ALYREF, NDC1, PPIL3, SNW1, NSRP1, WBP4, HNRNPH1, SRRM1, SYF2, RBM42, SRSF5,
USP39, GCFC2, CCAR1, EFTUD2, SRSF9, DHX16, SF3B2, SLU7, NXT1, DHX35, NUP35, BUD13, SNRPD2, SRSF1, POM121, POM121C, NUP50, MAGOH, PPIE, FAM32A, LUZP4, PRP4K, PAPOLA, FIP1L1, BUD31,
THOC2, POLR2E, SNRNP200, SF3A1, LSM7, SMU1, PPWD1, SF3B1, DHX9, AQR, RBMX2, HNRNPH2, PTBP1, NUP153, LSM5, TXNL4A, U2AF2, POLR2C, CWC22, RNPC3, CWF19L2, HNRNPD, SNRNP25, CPSF1, NUP88,
SF3A3, CPSF6, EIF4A3, AAAS, GLE1, NKAP, LSM8, CHTOP, SNRNP27, MFAP1, HNRNPA2B1, HNRNPF, RANBP2, NUP107, HNRNPA3, LENG1, U2AF1, FYTTD1, METTL14, DHX8, SF3B6, PRPF8, DHX38, PCBP2, PRKRIP1,
SNRPN, NUP188, SNRPF, RBM7, SF3B5, PDCD7, CSTF2
